# increased ovulation rate

Organism: Mus musculus
Source: Mouse Genome Informatics, Mammalian Phenotype annotations of single-gene genotypes

increase in the frequency in which an ovum (or ova) is/are released from a rupturing ovarian follicle(s)

Genes whose perturbation gives this phenotype (3):
- Aqp8 (aquaporin 8): Aqp8<tm1Ask>/Aqp8<tm1Ask> PMID:21117174
- Gpr149 (G protein-coupled receptor 149): Gpr149<tm1.1Zuk>/Gpr149<tm1.1Zuk> PMID:19887567
- Inha (inhibin alpha): Inha<em1Crah>/Inha<em1Crah> PMID:35255139; Inha<em1Crah>/Inha<+> PMID:35255139

Further genes annotated to more specific terms (2):
- Abhd2 (abhydrolase domain containing 2)
- Eef2k (eukaryotic elongation factor-2 kinase)

Identifier: MP:0031411
Synonyms: increased ovulation frequency
Parent terms: is a abnormal ovulation
Child terms with annotated genes: increased superovulation rate (5)
